# aggresome

Organism: Homo sapiens
Source: Harmonizome dataset COMPARTMENTS Text-mining Protein Localization Evidence Scores
Set type: cellular component
Association: protein-cellular component associations from automated text-mining of biomedical literature
Measurement: association by text-mining

An inclusion body formed by dynein-dependent retrograde transport of an aggregated protein on microtubules. (Gene Ontology, GO_0016235)

Genes (178):
HDAC6, SNCAIP, SQSTM1, TRIM50, HSPA4, ATXN3, BAG3, PSMC4, NHLRC1, CRYAB, EPM2A, SSBP2, UBQLN1, HTT, VCP, ASB10, PMP22, HOOK2, PRKN, DISC1, TP53INP1, DEPP1, PRNP, UBE2K, HSP90AA1,
NNAT, RNF19A, TPMT, HSPB8, UBE2S, HDAC9, KRT8, ST13, CFTR, PPP1R12A, ELOVL4, ZFAND5, TGM2, CARD6, TDRD9, USP9X, TDRD6, UBA52, HSPB3, MAP1S, CUL5, STUB1, CANX, BECN1, CASP4,
MAGED1, DCP1A, HSPBP1, STIP1, DCTN1, NBR1, EEF1D, UBD, MAPT, TPPP, ATG7, HSF1, SLC25A24, DOCK3, TDP2, DCTN2, DDX6, TUBA1A, AIMP2, PSEN1, UBE2H, PINK1, NLRP7, RMND5A, SLC30A2,
HSPA8, AIPL1, EPS15L1, MRE11, TDRD7, GPSM1, CCP110, CTSF, UBA1, TDRD1, PACRG, RAB24, PML, ATP7B, PARK7, CUL1, DNAJB1, MAP4, DES, NUB1, HSPB2, MAP1LC3B, RPL27, RBX1, RANBP9,
UBE2D2, MYOC, SYVN1, BAG1, PSMD4, MUC4, IGKV1-17, P4HB, UBE3A, SPART, BCOR, MARK4, XBP1, SKP1, PSAP, UBQLN2, FOXC1, GOLPH3, SULT1A3, CTNNA3, LITAF, MEFV, USP5, SIRT2, SOX3,
LRRK2, CACNA1A, USP14, DLGAP1, UGGT1, EGLN3, SFTPC, AGL, TOLLIP, RAB32, TP53, IGHV3-30, DNAJA1, GOPC, ATP7A, TOM1, SCNN1B, LAMP1, BSCL2, LAMP2, KRT18, SULT2B1, EEA1, CTRL, CTTN,
ATG4B, AR, ATG14, TARDBP, PSMD14, MAP2, HAP1, RHO, EIF2S1, BCL6, FUS, HLA-B, GGA3, ANK1, LIM2, RIPK2, TPP2, EPS15, GJA8, UBR5, DDIT3, ZNF763, ZNF501, ZNF569, ZNF629,
SULT1A4, ZNF44, HSPA5
